Organism: Candida albicans SC5314
Source: Gene Ontology annotations
Aspect: molecular function
Evidence codes: ISM sequence model; ISS sequence or structural similarity

Genes annotated directly (6):
- tM(CAU)1 (tRNA-Met): enables, ISM PMID:9023104
- tM(CAU)2 (tRNA-Met): enables, ISM PMID:9023104
- tM(CAU)3 (tRNA-Met): enables, ISM PMID:9023104
- tM(CAU)4 (tRNA-Met): enables, ISM PMID:9023104
- tM(CAU)5mt: enables, ISM PMID:9023104; ISS PMID:15449175
- tM(CAU)6mt: enables, ISM PMID:9023104; ISS PMID:15449175

GO term: AUG codon-amino acid adaptor activity
A triplet codon-amino acid adaptor activity that recognizes an AUG codon.
Identifier: GO:0033436
Synonyms: ATG codon-amino acid adaptor activity
Parent terms: is a triplet codon-amino acid adaptor activity
